Organism: Schizosaccharomyces pombe
Source: Gene Ontology annotations
Aspect: molecular function
Further genes annotated only to more specific terms: 393
Evidence codes: EXP inferred from experiment; IEA electronic annotation; ISM sequence model

Genes annotated directly (2):
- hry1 (cation-binding HHE domain-containing protein): enables, ISM
- nro1 (protein Nro1): enables, EXP PMID:21610214

Genes annotated directly: enables, IEA (4):
ptc1, ptc2, ptc3, ptc4

GO term: cation binding
Binding to a cation, a charged atom or group of atoms with a net positive charge.
Identifier: GO:0043169
Parent terms: is a ion binding
Child terms with annotated genes: AMP binding (4); thiamine binding (1); thiamine pyrophosphate binding (7); phosphatidylcholine binding (1); metal ion binding (385); proton binding (1); S-adenosyl-L-methionine binding (2)
